# L-glutamate dehydrogenase [NAD(P)+] activity

Organism: Escherichia coli K-12
Source: Gene Ontology annotations
Aspect: molecular function
Evidence codes: IEA electronic annotation

Catalysis of the reaction: L-glutamate + NAD(P)+ + H2O = 2-oxoglutarate + NH4+ + NAD(P)H + H+.

Genes annotated directly (1):
- gdhA (glutamate dehydrogenase): enables, IEA

Identifier: GO:0004353
Synonyms: L-glutamate:NAD(P)+ oxidoreductase (deaminating)
Parent terms: is a amino-acid dehydrogenase [NAD(P)+] activity
Child terms with annotated genes: L-glutamate dehydrogenase (NADP+) activity (1)
